Set: PMC5078097-oncotarget-07-33316-s002.xlsx-ALK Downregulated Genes-Gene ALK
Species: Homo sapiens
Database: Enrichr library Rummagene kinases
Study: PMC5078097
Set type: gene sets mined from supplementary tables of open-access papers
Resource: https://rummagene.com/

Genes (659):
ABAT, ABCB8, ABCG1, ABHD2, ABI3BP, ABLIM1, ABTB2, ACACB, ACAT1, ACSS1, ADCY7, ADCY9, ADD3, ADRB2, AFDN, AJUBA, AKAP1, AKAP12, ALDH1A3, ALDH1B1, ALDH2, ALDH3B1, ALDH5A1, ALDH6A1, ALPG,
ALPI, ALPP, ALS2CL, AMDHD2, AMOTL1, AMOTL2, ANK3, ANKRD1, ANKRD13A, ANKRD29, ANKRD33B, ANO9, ANXA3, AP5B1, AP5Z1, APBB2, APOE, AQP4, ARHGAP12, ARHGAP31, ARHGEF11, ARHGEF17, ARHGEF26, ARHGEF37, ARID1B,
ARRB1, ARRDC2, ASAH1, ASCC3, ATOH8, ATP6V0D1, ATP6V0E1, ATP8A1, ATP8B1, ATP9A, AVPI1, BACH1, BAG1, BAG2, BAHD1, BAMBI, BBC3, BCR, BDH1, BFSP1, BMAL1, BMF, BMP1, BMP2, BMPR2,
BOK, CABLES1, CACFD1, CAMKK1, CAP2, CARMIL1, CAV2, CC2D1B, CCDC170, CCDC186, CCDC85A, CCDC97, CCDC9B, CCN1, CCN2, CCND1, CD24, CD55, CD59, CDC42EP3, CDH1, CDON, CDR2, CEACAM1, CEACAM5,
CEACAM6, CEACAM7, CELSR2, CEP170B, CERS4, CFL2, CGNL1, CHCHD10, CHIA, CHKA, CLCN7, CLDN1, CLIC3, CLIC5, CLIP2, CLMP, CLN3, CLN5, CLSTN2, CLTA, CNNM3, CNST, COBL, COL11A1, COL12A1,
COL17A1, COL4A3, COL4A4, COMMD2, COMMD7, CORO1B, COXFA4, CPEB2, CPLANE1, CREBRF, CRIP2, CRY2, CSAD, CSNK1D, CTSH, CTSS, CUX1, CXCL16, CYB5A, CYBRD1, CYP1B1, CYP2U1, CYP4B1, CYP4V2, CYTH1,
CYTH3, CYTIP, DAAM1, DAAM2, DAB2, DAPK1, DAPK2, DAPK3, DDAH1, DDIT4L, DENND3, DEPTOR, DGCR2, DGLUCY, DHRS7, DLL1, DNAJB4, DOCK3, DOCK5, DSTN, DTX4, DUSP1, DUSP14, EDIL3, EDNRA,
EFHD1, EGR1, ELF1, ELF3, ELFN2, EMB, EML1, ENTREP1, EPB41L4A, EPG5, EPS15, ERBB2, ERBB3, ERBIN, ERP29, ESYT3, EVC, EXPH5, EXT1, EZH1, EZR, FABP3, FAM111A, FAM13B, FAM169A,
FAM177A1, FAP, FAT3, FAXC, FAXDC2, FBP1, FCGR2A, FEM1C, FHDC1, FHIP2A, FHOD1, FJX1, FMNL2, FOLR1, FOXA1, FOXO1, FRMD6, FSD2, FSTL4, FUCA1, FYCO1, FZD5, GAB2, GAB4, GABARAPL1,
GABARAPL3, GABRE, GALNT10, GARRE1, GAS6, GBP1, GBP2, GBP3, GCNT1, GDPD5, GLI2, GLS, GNAQ, GORASP1, GPD1L, GPNMB, GPR176, GPR39, GPRC5A, GPX3, GPX4, GRN, GSR, GSTK1, GUCY1B1,
GULP1, HABP4, HACD1, HAVCR1, HBEGF, HDAC5, HDAC9, HDHD3, HEATR5A, HECW2, HEG1, HERC1, HERC6, HIBADH, HIP1R, HLA-DMB, HNMT, HOPX, HOXA13, HPGD, HPSE, HS1BP3, HSD17B6, HSPG2, HTT,
HYCC1, ID1, ID2, ID3, IDO1, IFIT2, IFIT3, IFT80, IGFBP2, IGFBP5, IGFN1, IGSF3, IL18, IL6R, ING5, INPP4A, INPP5B, INPP5K, IPO5, ITGB5, ITGBL1, ITPK1, ITPRID2, ITPRIP, IVD,
JADE2, JDP2, JUN, KCNQ1, KCNS3, KIAA0319, KIAA0513, KIAA1217, KIF1C, KIF7, KIFC3, KIZ, KLF13, KLF2, KLF6, KLHDC2, KLHL21, KLHL22, KLHL5, KRAS, KRT4, KRT7, KRT80, LACTB, LAMA3,
LAMC2, LARP4B, LATS2, LCP1, LGALS3, LGR4, LHFPL2, LIMA1, LIMCH1, LIMD1, LIPH, LITAF, LMO4, LMO7, LONRF2, LPGAT1, LRATD2, LRIG3, LRP3, LRRC20, LURAP1L, LUZP1, LYPD1, MAP2, MAP3K14,
MAPK1, MAPK8IP3, MAPKAPK2, MARVELD1, MATN2, MBNL2, MCOLN3, MCU, MCUR1, MEF2D, MEGF6, MEGF9, MERTK, MGLL, MICAL1, MID1, MIMS2, MITF, MLPH, MMP15, MMP24, MPC1, MRAS, MTERF4, MTHFR,
MTURN, MUC20, MXD4, MYL9, MYLIP, MYLK, MYO1C, MYO1D, MYO5C, MYO6, MYOZ1, NABP1, NADK, NALCN, NALF1, NANOS1, NAPA, NATD1, NBEAL2, NCOA2, NCOA3, NDRG3, NEDD4L, NEDD9, NFE2L3,
NMNAT2, NNT, NOD1, NR1D2, NR4A1, NRP2, NUPR1, OCLN, OGFOD1, ORAI1, OSBPL1A, PACSIN2, PALLD, PALS1, PARD3B, PARP14, PASK, PATJ, PAWR, PCDH20, PDE1C, PDE7A, PDGFD, PDXK, PEA15,
PEAK1, PEPD, PER3, PFKFB2, PGAP3, PHLDA3, PHYH, PI4K2A, PIGZ, PIK3IP1, PIK3R1, PIK3R3, PINK1, PLCE1, PLD1, PLEKHA7, PLEKHS1, PLPP3, PLS1, PLS3, PLSCR4, PLXNA2, PMEPA1, PMP22, PMS2,
PNPLA7, PODN, PODXL, POF1B, PPARGC1A, PPM1K, PPP1R13B, PPP1R3B, PPP2R5A, PPP2R5E, PPP3R1, PRICKLE1, PRKAB1, PRKCZ, PRR16, PSD4, PSEN2, PSG1, PSG3, PSG4, PSG6, PSG7, PSG8, PSG9, PTGES,
PTPN1, PTPN21, PTPRG, PTPRK, PXDC1, RAB11FIP1, RAB11FIP4, RAP1GAP, RAPGEF1, RAPH1, RASSF10, RASSF3, RCAN1, RDX, REEP5, REEP6, RELL1, RENBP, RETREG1, REV3L, RGL3, RHOB, RHOBTB3, RIN2, RMND1,
RNF13, RNPEPL1, ROGDI, ROR1, RPS27L, RPS6KA2, RUSC2, SAMD4A, SAP30L, SASH1, SCARA3, SCN9A, SECTM1, SELENBP1, SERINC2, SGMS1, SH2D4A, SH3D19, SH3RF1, SH3RF2, SHROOM3, SKIL, SLC15A2, SLC16A4, SLC16A5,
SLC16A9, SLC25A44, SLC29A3, SLC35D2, SLC35F5, SLC36A1, SLC37A1, SLC39A10, SLC39A13, SLC40A1, SLC4A4, SLC4A5, SLC4A7, SLC66A3, SLC7A6, SLC9A4, SLCO4C1, SMAD6, SMAD7, SMAD9, SMARCA2, SMPD1, SNX18, SNX8, SOBP,
SOD3, SORT1, SPAG9, SPEN, SPIRE1, SPIRE2, SPOCK3, SPR, SPTBN1, SPTLC2, SSH3, ST3GAL5, ST6GALNAC2, ST7, STAM, STARD7, STARD9, STAT2, STK38, STX7, SUOX, SUSD6, SVIL, SYDE2, SYK,
SYNE1, SYNPO, TACC2, TACSTD2, TANC1, TANGO2, TAX1BP1, TBC1D2B, TBC1D9, TBX3, TCP11L2, TCTA, TFAP2A, TGFB2, TIMP2, TINAGL1, TIPARP, TJP1, TJP2, TLE1, TLE4, TMBIM4, TMCO4, TMEM120B, TMEM125,
TMEM127, TMEM131L, TMEM156, TMEM213, TMEM9B, TMPRSS2, TNFRSF12A, TNK2, TNRC6C, TOB1, TP53INP1, TP53INP2, TPM1, TPP1, TPPP3, TPRA1, TPRG1L, TRAF2, TRANK1, TRPM4, TSPAN11, TSPAN17, TSPAN8, TTC39A, TXNDC11,
UBL3, UBLCP1, UCP2, UNC13B, USP20, UST, UTRN, VAV3, VPS13D, VSIG10, VWA2, VWA7, WASHC2A, WASHC2C, WFS1, WHAMM, WNK1, WWC1, WWC2, ZBTB5, ZBTB7C, ZC3H12C, ZCCHC14, ZDHHC23, ZDHHC7,
ZFP36L1, ZFYVE26, ZMAT3, ZNF185, ZNF319, ZNF641, ZNF704, ZNFX1, ZSWIM4
